# galactarate dehydratase activity

Organism: Escherichia coli K-12
Source: Gene Ontology annotations
Aspect: molecular function
Evidence codes: EXP inferred from experiment; IBA biological aspect of ancestor; IDA direct assay; IEA electronic annotation

Catalysis of the reaction: galactarate = 5-dehydro-4-deoxy-D-glucarate + H2O.

Genes annotated directly (1):
- garD (galactarate dehydratase): enables, EXP PMID:31811683; IDA PMID:9772162; IEA; IBA

Identifier: GO:0008867
Parent terms: is a hydro-lyase activity
